# spermidine metabolic pathway

Organism: Homo sapiens
Source: Rat Genome Database Pathway Ontology annotations
Evidence codes: EXP inferred from experiment; ISO sequence orthology; ISS sequence or structural similarity; TAS traceable author statement

Polyamine metabolism plays important roles in a number of cellular processes. Spermidine and spermine are formed in two consecutive reactions carried out by distinct enzymes that employ the decarboxylated form of AdoMet as an aminopropyl donor.

Genes annotated directly (7):
- SAT1 (spermidine/spermine N1-acetyltransferase 1): ISO PMID:2292587
- MAT2A (methionine adenosyltransferase 2A): EXP from SMPDB
- SMS (spermine synthase): EXP from SMPDB
- ODC1 (ornithine decarboxylase 1): EXP from SMPDB; ISO PMID:1415709; ISO PMID:2292587; 1 more
- AMD1 (adenosylmethionine decarboxylase 1): EXP from SMPDB; ISO PMID:10712236; ISO PMID:1415709; 1 more
- SRM (spermidine synthase): EXP from SMPDB; TAS PMID:23073625; ISO PMID:16931179; 1 more
- MAT2B (methionine adenosyltransferase 2 non-catalytic beta subunit): EXP from SMPDB

Identifier: PW:0000396
Parent terms: is a polyamine metabolic pathway
